# development of primary sexual characteristics

Organism: Mus musculus
Source: miEAA, miRPathDB GO Biological process mature

microRNAs (3):
mmu-miR-133b-3p mmu-miR-503-5p mmu-miR-664-3p
